GW804482X
Homo sapiens, Probes & Drugs

Targets (5):
- ATM (ATM serine/threonine kinase): inhibitor; biochemical pActivity 6.68
- FECH (ferrochelatase): inhibitor; biochemical pActivity 6.25
- PIK3CA (phosphatidylinositol-4,5-bisphosphate 3-kinase catalytic subunit alpha): inhibitor; biochemical pActivity 6.56
- PLK1 (polo like kinase 1): inhibitor; biochemical pActivity 6.03; cellular pActivity 7.55
- PRKACG (protein kinase cAMP-activated catalytic subunit gamma): inhibitor; biochemical pActivity 5.99
